# endosome to plasma membrane protein transport (GO:0099638)

Organism: Drosophila melanogaster
Source: FlyEnrichr library GO Biological Process GeneRIF Predicted zscore
Set type: genes predicted for the term from their co-expression with genes already linked to it

Genes (67):
- 18w (18 wheeler)
- Ask1 (Apoptotic signal-regulating kinase 1)
- bowl (brother of odd with entrails limited)
- Cad96Ca (Cadherin 96Ca)
- Cad99C (Cadherin 99C)
- CenG1A (Centaurin gamma 1A)
- CG3632 (uncharacterized protein)
- Cirl (Calcium-independent receptor for alpha-latrotoxin)
- ck (crinkled)
- cno (canoe)
- Csk (C-terminal Src kinase)
- Dad (Daughters against dpp)
- DCP2 (Decapping protein 2)
- Dhc64C (Dynein heavy chain 64C)
- DIP2 (DISCO Interacting Protein 2)
- disp (dispatched)
- dlp (dally-like)
- Dys (Dystrophin)
- ec (echinus)
- EcR (Ecdysone receptor)
- ed (echinoid)
- Fas3 (Fasciclin 3)
- Gli (Gliotactin)
- gukh (GUK-holder)
- Hcs (Holocarboxylase synthetase)
- Itpr (Inositol 1,4,5,-trisphosphate receptor)
- jvl (javelin-like)
- kis (kismet)
- klar (klarsicht)
- kug (kugelei)
- l(2)gl (lethal (2) giant larvae)
- Lrrk (Leucine-rich repeat kinase)
- N (Notch)
- Nrx-IV (Neurexin IV)
- par-1 (par-1)
- Pcf11 (Pcf11 cleavage and polyadenylation factor subunit)
- pk (prickle)
- Pkn (Protein kinase N)
- PlexA (Plexin A)
- PlexB (Plexin B)
- psq (pipsqueak)
- Ptp10D (Protein tyrosine phosphatase 10D)
- Ptp4E (Protein tyrosine phosphatase 4E)
- Ptp69D (Protein tyrosine phosphatase 69D)
- pyd (polychaetoid)
- rhea (rhea)
- RhoGEF2 (Rho guanine nucleotide exchange factor 2)
- rictor (rapamycin-insensitive companion of Tor)
- Rok (Rho kinase)
- rols (rolling pebbles)
- scrib (scribble)
- sdk (sidekick)
- shg (shotgun)
- sinu (sinuous)
- Slik (Sterile20-like kinase)
- spen (split ends)
- tay (tay bridge)
- tkv (thickveins)
- Tnks (tankyrase)
- Tollo (tollo)
- ttk (tramtrack)
- tud (tudor)
- uif (uninflatable)
- vari (varicose)
- wnd (wallenda)
- Wnt5 (Wnt oncogene analog 5)
- zip (zipper)
